TINAGL1 (Homo sapiens): relations recorded in curated interaction databases

TINAGL1 interacts with BAG4 (IntAct/BioGRID) [PMID 32296183]; CAMKV (BioGRID) [PMID 33961781]; CAPN1 (BIND/BioGRID/HPRD) [PMID 12358155]; CD59 (IntAct/BioGRID) [PMID 26186194, 28514442, 33961781]; COPS5 (BioGRID) [PMID 21145461]; CTSK (BioGRID) [PMID 33961781]; EP300 (BioGRID) [PMID 21988832]; FBXO2 (BioGRID) [PMID 33961781]; FIGLA (BioGRID) [PMID 33961781]; GNB2 (IntAct/BioGRID) [PMID 26186194, 28514442]; HSPG2 (IntAct/BioGRID) [PMID 26186194, 28514442, 33961781]; KRTAP10-3 (BioGRID) [PMID 25416956]; KRTAP12-2 (IntAct/BioGRID) [PMID 25416956]; KRTAP4-2 (IntAct/BioGRID) [PMID 25416956]; LMO4 (BIND/IntAct/BioGRID/HPRD) [PMID 15231748]; LOXL2 (IntAct/BioGRID) [PMID 26186194, 28514442]; MDFI (IntAct/BioGRID/HPRD) [PMID 16189514]; MED31 (IntAct/BioGRID/HPRD) [PMID 16169070]; MTDH (BioGRID) [PMID 22199357]; NOTCH2NLA (IntAct/BioGRID) [PMID 25416956]; PI15 (BioGRID) [PMID 33961781]; PITX2 (IntAct/BioGRID) [PMID 32296183]; PRG2 (BioGRID) [PMID 33961781]; PRMT5 (IntAct/BioGRID) [PMID 26186194, 28514442, 33961781]; PROP1 (IntAct/BioGRID) [PMID 32296183].
TINAGL1 interacts with RBPMS (IntAct/BioGRID) [PMID 25416956]; RIOK1 (IntAct/BioGRID) [PMID 26186194, 28514442, 33961781]; SHBG (BioGRID) [PMID 15862967]; SMAD9 (BIND/IntAct/BioGRID/HPRD) [PMID 15231748]; TOP3B (BioGRID) [PMID 35748872]; TRIP13 (IntAct/BioGRID) [PMID 25416956, 32296183]; TULP3 (BioGRID) [PMID 33961781]; UTP14A (IntAct/BioGRID/HPRD) [PMID 16169070]; WDR76 (BioGRID) [PMID 31353912].